Disease: nuclear type mitochondrial complex I deficiency 35
Species: Homo sapiens
Database: Alliance of Genome Resources disease annotations
Description: A nuclear type mitochondrial complex I deficiency that has material basis in homozygous or compound heterozygous mutation in the NDUFB10 gene on chromosome 16p13.3.
Identifier: DOID:0112139
Synonyms: MC1DN35; MITOCHONDRIAL COMPLEX 1 DEFICIENCY, NUCLEAR TYPE 35; NDUFB10-related condition
Parent terms: is a autosomal recessive disease; is a nuclear type mitochondrial complex I deficiency
Evidence codes: IAGP association of genotype and phenotype

Associated genes (1):
- NDUFB10 (NADH:ubiquinone oxidoreductase subunit B10): implicated, IAGP
